Organism: Arabidopsis thaliana
Source: Gene Ontology annotations
Aspect: biological process
Evidence codes: IBA biological aspect of ancestor; IMP mutant phenotype

Genes annotated directly (4):
- AT4G14970 (fanconi anemia group D2 protein): acts upstream of or within, IMP PMID:29352063 | involved in, IBA
- AT1G20750 (RAD3-like DNA-binding helicase protein): involved in, IBA
- AT1G20720 (RAD3-like DNA-binding helicase protein): involved in, IBA
- AT2G33640 (DHHC-type zinc finger family protein): acts upstream of or within, IMP PMID:31369173

GO term: double-strand break repair involved in meiotic recombination
The repair of double-strand breaks in DNA via homologous and nonhomologous mechanisms to reform a continuous DNA helix that contributes to reciprocal meiotic recombination.
Identifier: GO:1990918
Parent terms: is a double-strand break repair; is a meiotic cell cycle process; part of reciprocal meiotic recombination
